delayed onset of mitotic spindle pole body separation
Schizosaccharomyces pombe, PomBase single-locus phenotype annotations

A cellular process phenotype observed in the vegetative growth phase of the life cycle in which mitotic spindle pole body separation begins later than normal.

Identifier: FYPO:0003566
Synonyms: delayed mitotic spindle pole body separation; delayed onset of mitotic SPB separation; mitotic spindle pole body separation delayed during vegetative growth
Parent terms: is a abnormal mitotic spindle pole body separation

Genes whose perturbation gives this phenotype (5):
- alp7 (kinetochore-associated protein Alp7): alp7delta(307-312) (partial_amino_acid_deletion, Not assayed or wild type, microscopy) PMID:25057016; alp7delta (deletion, microscopy) PMID:25057016
- csi1 (protein Csi1): csi1-I463N,P464N (amino_acid_mutation, Not assayed or wild type, microscopy) PMID:25057016; csi1delta (deletion, microscopy) PMID:25057016
- kms2 (protein Kms2): kms2+ (wild_type, Knockdown, microscopy) PMID:24963130
- mal3 (microtubule-binding protein Mal3): mal3-Q89R (amino_acid_mutation, Not assayed or wild type, microscopy) PMID:22134091
- plo1 (Polo kinase Plo1): plo1-24c (unknown, Not assayed or wild type, microscopy) PMID:24963130
